# positive regulation of synaptic transmission

Organism: Mus musculus
Source: Gene Ontology annotations
Aspect: biological process
Evidence codes: IBA biological aspect of ancestor; IDA direct assay; IEA electronic annotation; IMP mutant phenotype; ISO sequence orthology; ISS sequence or structural similarity; TAS traceable author statement

Any process that activates or increases the frequency, rate or extent of synaptic transmission, the process of communication from a neuron to a target (neuron, muscle, or secretory cell) across a synapse.

Genes annotated directly (12):
- Dlg4 (discs large MAGUK scaffold protein 4): involved in, IDA PMID:33397806; ISS; ISO; IEA
- Grik2 (glutamate receptor, ionotropic, kainate 2 (beta 2)): involved in, IEA; ISO
- Kctd13 (potassium channel tetramerisation domain containing 13): involved in, IMP PMID:29088697
- Lgi1 (leucine-rich repeat LGI family, member 1): involved in, IDA PMID:33397806; ISS; ISO; IEA
- Ncs1 (neuronal calcium sensor 1): acts upstream of or within, TAS PMID:9030700
- Nmu (neuromedin U): involved in, IBA; ISO; IEA
- Slc1a3 (solute carrier family 1 (glial high affinity glutamate transporter), member 3): acts upstream of or within, IMP PMID:9539795
- Snca (synuclein, alpha): acts upstream of or within, IMP PMID:15579163
- Sorcs3 (sortilin-related VPS10 domain containing receptor 3): involved in, IMP PMID:27935149
- Syde1 (synapse defective 1, Rho GTPase, homolog 1 (C. elegans)): acts upstream of or within, IMP PMID:23791195
- Syt1 (synaptotagmin I): involved in, IMP (occurs in hippocampal pyramidal neuron) PMID:7954835
- Tnf (tumor necrosis factor): involved in, IMP (occurs in hippocampal formation; occurs in hippocampal neuron) PMID:16547515; ISO

Genes annotated directly: involved in, ISO (11):
- Prkcz (protein kinase C, zeta)
- Gria2 (glutamate receptor, ionotropic, AMPA2 (alpha 2))
- Gip (gastric inhibitory polypeptide)
- Kiss1 (KiSS-1 metastasis-suppressor)
- Cckbr (cholecystokinin B receptor)
- Gria1 (glutamate receptor, ionotropic, AMPA1 (alpha 1))
- Iqsec2 (IQ motif and Sec7 domain 2)
- Retn (resistin)
- Ptk2 (PTK2 protein tyrosine kinase 2)
- Kiss1r (KISS1 receptor)
- Efnb3 (ephrin B3)

Genes annotated directly: involved in, IEA (4):
- Crhr1 (corticotropin releasing hormone receptor 1)
- Grin2a (glutamate receptor, ionotropic, NMDA2A (epsilon 1))
- Ntrk2 (neurotrophic tyrosine kinase, receptor, type 2)
- Snap25 (synaptosomal-associated protein 25)

Genes annotated directly: involved in, ISO; IEA (5):
- Ccl2 (C-C motif chemokine ligand 2)
- Grin2b (glutamate receptor, ionotropic, NMDA2B (epsilon 2))
- S100b (S100 protein, beta polypeptide, neural)
- Fmr1 (fragile X messenger ribonucleoprotein 1)
- Oxt (oxytocin)

Further genes annotated to more specific terms (285):
Mir218-2, Mir181b-1, Nrxn1, Stxbp1, Pten, Rab3gap1, Mir551b, Crhr2, Micu3, Mir181b-2, Mir1983, Nptn, Mir337, Mir328, Mir145a, Cacna1d, Eif2ak4, Adrb1, Htr6, Adcy1, Slc18a3, Gper1, Gpr158, Gria4, Mir744,
Reln, Mir381, Mir126a, Ca7, Mir770, Mir872, Mir92b, Grin2d, Mir92-1, Chrna7, Stx1b, Mir7-2, Mir92-2, Mdga1, Mir151, Lrrtm1, Mir324, Ptpn5, Camk2b, Ptgs2, Mir125b-2, App, Tacr1, Prkcg, Mir760,
Nlgn2, Erbb4, Lama2, Kmo, Mirlet7f-1, Mir129-2, Mir98, Cpeb3, Hdac6, Adcyap1, Slc4a8, Grin1, Mir501, Mir24-2, Mir539, Sphk1, Mir345, Rims1, Cacng5, Grin2c, Grik1, Mir128-2, Mir9-2, Htr2c, Mir106b,
Mir17, Tac1, Mpp2, Mir7b, Mir127, Mir125b-1, Sqstm1, Ager, Mir374b, Mir99a, Mir181d, Crtc1, Slitrk4, Mir540, Mir28a, Mir195a, Mir29a, Stx4a, Ntrk1, Creb1, Nos1, Mirlet7c-1, Arrb2, Enpp1, Mir383,
Tacr2, Mir338, Adora2a, Mir19b-2, Mir673, Mir25, Mir30c-1, Mir667, Mir7-1, Mir187, Stx1a, Cacng2, Mir150, Mirlet7f-2, Mir24-1, Nps, Stau1, Mir181a-1, Mir30d, Chrd, Cacna1b, Chrnb2, Large1, Igsf11, Mir330,
Mir100, Gfap, Slc8a2, Slc24a2, Mir411, Musk, Dnm1l, Mir434, Mir181c, Nfatc4, Nlgn3, Mir134, Cacng8, Dtnbp1, Mir15a, Mir30e, Ifng, Mir484, Prrt1, Tshz3, Pink1, Oxtr, Mapk1, Mir22, Mir221,
Vamp2, Unc13a, Pde9a, Mir410, Ptk2b, Mir26a-2, Uts2, Mirlet7c-2, Mir137, Braf, Mir487b, Adcy8, Nf1, Nalcn, Mir30c-2, Mir652, Mir211, Drd1, Cacng7, Kif5b, Rasgrf2, Slc24a1, Dbi, Mecp2, Mir20a,
Bcl2l1, Crh, Ccr2, Mir130a, Mir148b, Nlgn1, Mirlet7i, Nrgn, Snap47, Ptger2, Mir384, Lgmn, Mir320, Flot1, Mir29b-2, Mir30a, Mir467b, Mir23a, Nr2e1, Mir125a, Mir9-1, Mir191, Nr3c1, Mir26b, Rgs14,
Slc8a3, Ngfr, Mir106a, Akap5, Mir467a-1, Caln1, Baiap3, Mir222, Mirlet7e, Mir382, Mir204, Nog, Zdhhc12, Mir19a, Mir181a-2, Mir300, Adora1, Tnr, Mir93, Bglap2, Syt12, Ephb2, Mir500, Shank2, Mir379,
Mir421, Mir101a, Mir369, Mir9-3, Mir378a, Mir132, Mir433, Hap1, Mir425, Ppp3ca, Gria3, Psen1, Shisa7, Mir486, Mir128-1, Prkce, Mir29b-1, Ror2, Mir129-1, Stx3, Ca2, Egfr, Glul, Drd2, Mir674,
Prkar1b, Plk2, Serpine2, Ptger4, Mir541, Mir672, Mir30b, Ckap5, Mir301b, Cacng4, Htr7, Slc1a1, Mirlet7d, Cacng3, Mir19b-1, Itpr3, Mir138-1, Mir23b, Adra1a, Zdhhc2, Mir138-2, Rapsn, Hmgcr, Mir149, Mir342,
Mir153, Mir218-1, Mme, Bglap, Mir26a-1, Slc7a10, Shank3, Lrrtm2, Zdhhc3, Mir101b

Identifier: GO:0050806
Synonyms: up regulation of synaptic transmission; up-regulation of synaptic transmission; upregulation of synaptic transmission
Parent terms: is a positive regulation of cell communication; is a positive regulation of signaling; is a modulation of chemical synaptic transmission
Regulates: positively regulates chemical synaptic transmission
Child terms with annotated genes: positive regulation of neurotransmitter secretion (31); positive regulation of synaptic transmission, cholinergic (13); positive regulation of synaptic transmission, dopaminergic (4); positive regulation of synaptic transmission, GABAergic (21); positive regulation of synaptic transmission, glutamatergic (45); positive regulation of synaptic transmission, glycinergic (1); long-term synaptic potentiation (200); positive regulation of neuromuscular synaptic transmission (3); positive regulation of long-term synaptic potentiation (31); negative regulation of long-term synaptic depression (4)
